Organism: Rattus norvegicus
Source: Rat Genome Database disease ontology annotations
Evidence codes: ISO sequence orthology

Genes annotated directly (1):
- Acta2 (actin alpha 2, smooth muscle): ISO from OMIM; ISO from ClinVar PMID:15138499

Disease: Multisystemic Smooth Muscle Dysfunction Syndrome
Identifier: DOID:9007900
Synonyms: congenital mydriasis with patent ductus arteriosus, thoracic aortic aneurysm, and vasculopathy; MSMDS; SMDYS; smooth muscle dysfunction syndrome
Parent terms: is a patent ductus arteriosus; is a thoracic aortic aneurysm; is a syndrome; is a Congenital Mydriasis
